Organism: Mus musculus
Source: MSigDB 2026.2.Mm, Mammalian Phenotype Ontology

Members (712):
Ackr3 Dnmt3b Ebf3 Grin2b Atp23 Itga3 Rfx4 Nlk Hspa5 Hesx1 Crk Gli2 Tgfb3 Lrrc32 Irx1 Synj1 Shroom3 Tfap2b Znrf3 Cdk5 Spop Erbb3 Ilk Maea Matr3
Arid1b Jak1 Scrib Rnf213 Elovl4 Kcnq2 Arfgef1 Celsr1 Lhx1 Slc5a3 Ciapin1 Hhat Gfra1 Bin1 Dlg1 Nog Gdf11 Atg3 Gbx2 Hat1 Nrg1 Ret Zfp750 Cyp4f39 Zc4h2
Mylpf Fbxw7 Eya4 Fgf10 Sepsecs Tctn3 Aldh1a3 Kdm6a Kif1b Dgat2 Pou2f2 Stk40 Zfhx4 Nup98 Sulf2 Foxc2 Phc1 Hdac2 Sox10 Ctnnb1 Lfng Adgra2 Kcnj13 Dscam Vsx2
Fzd3 Epas1 Otx1 Foxf1 Lgr5 Hoxa3 Gad1 Gak Ndn Mymx Chst11 Dyrk2 Luzp1 Fndc3b Eya1 Spag17 Bub1b Elovl1 Rspo2 Cacna1s Lamc1 Safb Dhcr7 Glce Nuak1
Borcs5 Scn2a Snap25 Gnao1 Hic1 Wnt9a Rpgrip1l Lpl Sox2 Npm1 Selenoi Lgr4 Cep57 Rnaseh2a Myh10 Atg16l1 Specc1l Cxcl12 Grhl3 Ppil1 Foxi3 Atp2a1 Fbln1 Cxcr4 Pds5a
Dph1 Fezf1 Kdm6b Met Nup50 Ubr4 Runx2 Pax3 Lhx4 Ep300 Usp24 Ezh2 Dkk1 St14 Wnt11 Kdm5a Klf4 Orai1 Pax9 Dbx1 Tyrp1 Sema4c Fgf8 Fubp1 Nbea
Meg3 Scube1 Kif7 Skor2 Fus Mesp2 Neurod1 Alx1 Ndst1 Pex11b Th Cdkn1c Pax6 Col25a1 Kitl Cilk1 Fgfr3 Tfpi Sestd1 Fat4 Dok7 Crb3 Fah Arl8b Nabp2
Cited2 Chat Wt1 Gcn1 Gpc6 Pkd1 Atp1a3 Pot1b Zic5 Chmp1a Maf Hes1 Plod2 Cluh Kif5a Gatad2b Ppp1r15b Bnc2 Ror2 Morf4l1 Suco Ski Lmnb1 Phactr4 Pkdcc
Bcl11b Hoxa1 Kcnj2 Insm1 Madd F2 Rapsn Fkbp10 Mapk6 Agrn Bloc1s2 Mafb Cacnb1 Tmem98 Flt4 Six2 Nedd4 Nipal4 Tapt1 Scnn1b Ecel1 Gt(ROSA)26Sor Pdgfb Sall3 Gsk3b
Thap11 Myf6 Creb5 Igf1r Kdf1 Pbx3 Pygo2 Gba1 Tgfb2 Robo2 Ybx1 Crlf1 Fen1 Mia3 Olig2 Sp7 Dlx2 Wdfy3 Tor1a Magi2 Wnt5a Tbx15 Abca12 Lmnb2 Phf21a
Hand2 Caprin1 Olig3 Tcf7l2 Pth1r Evc2 Ywhae Pou3f3 Krt10 Arl6 Itgav Hikeshi Plxnd1 Hey2 Tlx3 Flnc Fst Tbx10 Bpnt2 Cers1 Tbx1 Nkx6-1 Ccdc47 Rraga Ass1
Gphn Atp1a2 Ece1 Wnt1 Trp63 Cldn1 Mapk8ip3 Myf5 Hmgb1 Kras Stac3 Sox11 Slc12a5 Efemp2 Creb3l2 Pkp1 Pros1 Phf14 Larp7 Wls Hs2st1 Oat Stxbp1 Tacc3 Celsr3
Unc80 Musk Ptges3 Jag2 Slc6a9 Pptc7 Ttbk2 Tcf4 Myt1 Zfand5 Ggcx Unc13a Bmp4 Acvr1 Fat1 Slc18a2 Arx En1 Kmt2b Psen1 Satb2 Eif2s1 Six1 Lmx1b Ift172
Pnn Fendrr Slc27a4 Sc5d Wdpcp Cbx4 Gls Tnrc6c Arhgap5 Vegfa Dll1 Llgl1 Foxd1 Atg9a Scd2 Gpc3 Phox2b Edn1 Wdr91 Pknox1 Cers3 Kmt2c Cadps Map1b Wfdc2
Ada Dlx5 Sec23b Wiz G3bp1 Cmtm7 Scn4a Vcan Foxg1 Dhrs3 Lbx1 Vamp2 Lifr Tcf15 Rabgef1 Kat6a Rxra Acvr2a Wnt7b Lrp4 Cyp26a1 Tor1aip1 Chrna4 Fgf18 Sucla2
Prdm16 Xrcc2 Krt5 Oga Rere Kifbp Kctd1 Dpp9 Clip3 Tshz1 Ppme1 Ripply3 Fgf9 Tie1 Col1a2 Cyp11a1 Fbxo45 Gli3 Ccp110 Disp1 Ccdc8 Ift25 Sox5 Mast1 Atoh1
Prrx1 Ahdc1 Mks1 Scn9a Myog Kif2a Ttl Otud6b Kmt5b Chrna7 Trip11 Rcn3 Carm1 Cntfr Il6st Apaf1 Cc2d1a Grem1 Ptf1a Tmem94 Notch2 Slc18a3 Nubp1 Trio Nr3c1
Nkx2-1 Nosip Eif4e2 Kcnt1 Pex13 Slc32a1 Yy1 Gsc Lamb3 Gsx2 Dgkd Chst14 Sfn Polb Dync1h1 Hoxa2 Spin1 Sin3b Rc3h1 Jarid2 Rnaseh2b Rpl10a Alox12b Tpt1 Ednrb
Spi1 Tbx18 Zbtb18 Nodal Auts2 Dach1 Spink5 Fgfr1 Tshz3 Ryr1 Fkbp8 Rufy3 Cldn5 Fbxo11 Dchs1 Tubb3 Mnx1 Ctnnbip1 Cebpa Adam17 Shh Col27a1 Nr5a1 Proc Hexim1
Col2a1 Zfp503 Itga6 Jup Amer1 Gata1 Esrp1 Trps1 Snapin B9d1 Top2b Ift27 Crppa Col11a1 Smoc1 Man1a2 Sim1 Isl2 Pip5k1c Kif21a Lmo4 Trp53bp2 Nr2f1 Ltbp1 Slc35a3
Rhot1 Sall1 Igf1 Hnrnpa3 Hadha L3mbtl3 Tfap2a Jph1 Pax2 Gorab Ntn1 Stat3 Tcof1 Nkx3-2 Tbc1d24 Aloxe3 Nr4a2 Rarres1 Tcf7l1 Plod3 Atg7 Emx2 Birc6 Hectd1 Ripply2
Slco2a1 Foxf2 Ptk7 Rtl1 Ascl1 Cdsn Npnt Podxl Gabbr1 Stxbp3 Lrp6 Pds5b Pitx1 Stim1 Fgfrl1 Ntrk2 Prdm12 Cyp26b1 Ilf3 Nalcn Flvcr2 Abca3 Slc17a6 Cbfb Gja1
Otx2 F5 Mn1 Ube2l3 Neo1 Cep135 Pou4f1 Neurog2 Mycbp2 Gigyf1 Kirrel1 Wnt4 Kdm1a Cnn3 Gabrb3 Robo1 Crim1 Ssr1 Rfng Erbb2 Dis3l2 Lox Htt Grin1 Tyr
Clp1 Tcf21 Pthlh Kit Pitx2 Fuz Sox18 Cacna1c Ccn1 Foxc1 Sp8 Snrk Myt1l Scnn1a Atg5 Pomgnt2 Dlx6 Tnnt3 Zic2 Fkrp Cul7 Neurog1 Hhip Mecom Tgm1
Osr2 Hells Egfr Itgb4 Bmper Myo5b Mad2l1bp Gbe1 Tmem38b Ifitm5 Nell1 Hand2os1 Chrng Igf2r Ssr3 Atg12 Hes7 Arid1a Lrp2 Ednra Cyld Gskip Nfe2l1 Tulp4 Ripk4
Dnm2 Ccn2 Lss Jun Ehbp1l1 Chrd Inhba Tmem132a Phf6 Six3 Arhgap35 Cyfip2 Lpcat1 Nfib Efnb2 Slc7a1 Irf6 Dnase2a Fstl1 Twist1 Atf2 Slc23a2 Zswim8 Bag6 Mycn
Srsf10 Hdac8 Fgfr2 Hoxb4 Zeb1 Vangl2 Ago2 Atp7a Psmf1 Amotl1 Usp14 Klhl41 Dusp16 Gdnf Hnrnpa1 Grb2 Qki Spta1 Msx1 Uncx Borcs7 Dcc Col1a1 Ihh Lrp1
Hpgd Ctcf Zfp516 Fxr1 Pdpn Nfat5 Chuk Pik3r1 Jmjd6 Nxn Mmut Barx1 Sod2 Hlx Grid2 Robo3 Fshr Clec1b Kmt2a Dmrt2 Apc Acan Sox9 Cask Evc
Ptbp2 Anks6 Ror1 Pdpk1 Nmnat2 Ntrk3 Morc3 Inpp5e Slc35d1 Sp3 Bcl11a Pnpla1

Gene set: MP_PERINATAL_LETHALITY_COMPLETE_PENETRANCE
death of all organisms of a given genotype in a population within the perinatal period (Mus: E18.5 through postnatal day 1)
Exact source: MP:0011089
